Gobius niger: curated Gene Ontology annotations
Source: UniProt-GOA
Evidence codes: ISS sequence or structural similarity

membrane (cellular component, GO:0016020)
- rho (Rhodopsin): located in, ISS

photoreceptor disc membrane (cellular component, GO:0097381)
- rho: located in, ISS

plasma membrane (cellular component, GO:0005886)
- rho: located in, ISS

G protein-coupled opsin signaling pathway (biological process, GO:0016056)
- rho: involved in, ISS

absorption of visible light (biological process, GO:0016038)
- rho: involved in, ISS

transducin-mediated opsin signaling pathway (biological process, GO:0141190)
- rho: involved in, ISS

11-cis retinal binding (molecular function, GO:0005502)
- rho: enables, ISS

G protein-coupled photoreceptor activity (molecular function, GO:0008020)
- rho: enables, ISS
